Kinase: PRKD2 (protein kinase D2)
Species: Homo sapiens
Database: KEA3, PhosphoSitePlus 2021 library
Content: substrates from PhosphoSitePlus

Substrates (16):
PRKD2, RIN1, HDAC5, CTTN, PI4KB, CIB1, IFNAR1, PKD2, SET, PAK4, VASP, ARFIP1, MARK2, ITGB4, HDAC7, SSH1
